Organism: Homo sapiens
Source: Harmonizome dataset DisGeNET Gene-Phenotype Associations
Set type: phenotype
Association: gene-phenotype associations curated from genetic association studies
Measurement: genetic association by data aggregation from genome-wide association and other genetic association studies

Genes (7):
- GJA1 (gap junction protein alpha 1)
- HOXD13 (homeobox D13)
- MYCN (MYCN proto-oncogene, bHLH transcription factor)
- PKD1 (polycystin 1, transient receptor potential channel interacting)
- RBBP8 (RB binding protein 8, endonuclease)
- SALL1 (spalt like transcription factor 1)
- TBX15 (T-box transcription factor 15)

Gene list: Toe Syndactyly
Webbing or fusion of the toes, involving soft parts only or including bone structure. Bony fusions are revered to as bony Syndactyly if the fusion occurs in a radio-ulnar axis. Fusions of bones of the toes in a proximo-distal axis are refered to as Symphalangism. (Human Phenotype Ontology, HP_0001770)
Link: https://www.disgenet.org/browser/0/1/0/C1834062
